Organism: Caenorhabditis elegans
Source: WormEnrichr library Coexpression Predicted GO Biological Process 2018
Set type: genes predicted for the term from their co-expression with genes already linked to it

Genes (200):
aat-5, abts-3, acc-4, acr-12, acy-1, acy-2, aex-3, aex-6, amt-3, atgp-1, avr-14, B0198.3, bug-1, cab-1, cal-4, camt-1, cca-1, ccb-1, cdk-14, cdka-1, cdkl-1, ceh-18, ceh-24, cfi-1, cha-1,
che-11, che-12, che-3, cho-1, cka-2, ckr-2, clip-1, cmk-1, cpna-5, daf-37, daf-38, daf-5, dat-1, dgk-1, dlk-1, dop-2, dop-3, dop-5, dyc-1, dyn-1, eat-4, egl-19, egl-2, egl-21, egl-8,
exc-7, F10E7.9, F21D12.3, F54C9.7, feh-1, flp-1, flp-18, flp-9, frm-3, gar-1, gar-2, gar-3, gbb-1, gbb-2, gcy-23, gcy-32, glc-3, glc-4, glr-1, glr-5, gnrr-4, gpa-2, gpa-3, gpa-7, gpcp-1,
grk-2, gsa-1, hif-1, hlh-30, ida-1, inpp-1, ins-1, jnk-1, jph-1, K09E9.4, kcc-2, kcnl-2, kin-1, kin-2, kin-29, kin-36, klu-1, klu-2, kvs-1, lad-2, lev-1, lgc-38, lgc-39, lgc-46, lgc-50,
lgc-55, lgc-56, lgc-58, lin-14, lin-2, lron-14, M03C11.1, madd-4, mapk-15, marc-5, mec-1, mec-18, mec-2, mec-4, mec-9, mgl-2, mgl-3, nca-2, ncx-4, nlg-1, nlp-14, nmr-1, npr-16, npr-18, npr-3,
olrn-1, pde-3, pde-4, pdfr-1, pkc-1, plc-1, plx-2, ptb-1, ptl-1, ptp-3, qui-1, rab-3, rab-37, rbf-1, rga-6, rimb-1, sad-1, saeg-1, sbt-1, scd-2, sem-4, ser-2, slo-1, slo-2, snf-11,
sng-1, snn-1, snt-1, snt-4, sol-1, stn-1, sulp-1, svh-5, syd-1, tag-180, tax-6, tbc-16, tbc-18, tbc-8, tig-2, tmc-1, tom-1, tpa-1, trk-1, trp-1, trp-2, twk-17, twk-43, twnk-1, tyra-2,
tyra-3, ubc-17, unc-10, unc-103, unc-104, unc-13, unc-14, unc-17, unc-18, unc-2, unc-25, unc-31, unc-36, unc-41, unc-43, unc-47, unc-49, unc-58, unc-7, unc-73, unc-77, unc-79, unc-80, unc-9, zfh-2

Gene set: microvillus organization (GO:0032528)
